Organism: Homo sapiens
Source: miEAA, miRTarBase mature

microRNAs (40):
hsa-miR-6083, hsa-miR-3199, hsa-miR-4722-3p, hsa-miR-4638-5p, hsa-miR-576-3p, hsa-miR-4772-3p, hsa-miR-5571-5p, hsa-miR-6890-3p, hsa-miR-4279, hsa-miR-1303, hsa-miR-6872-3p, hsa-miR-1307-3p, hsa-miR-217-5p, hsa-miR-365a-5p, hsa-miR-483-5p, hsa-miR-411-5p, hsa-miR-4284, hsa-miR-4695-3p, hsa-miR-6747-3p, hsa-miR-3157-5p, hsa-miR-29a-5p, hsa-miR-1227-3p, hsa-miR-4715-3p, hsa-miR-6778-3p, hsa-miR-6807-3p,
hsa-miR-1304-3p, hsa-miR-5683, hsa-miR-6741-3p, hsa-miR-8052, hsa-miR-6832-5p, hsa-miR-4740-3p, hsa-miR-2355-5p, hsa-miR-1976, hsa-miR-6727-3p, hsa-miR-20a-3p, hsa-miR-501-5p, hsa-miR-365b-5p, hsa-miR-3679-3p, hsa-miR-3613-3p, hsa-miR-548p

microRNA set: HINFP
